GO term: eosinophil degranulation
Species: Homo sapiens
Database: Gene Ontology annotations
Description: The regulated exocytosis of secretory granules containing preformed mediators such as major basic protein, eosinophil peroxidase, and eosinophil cationic protein by an eosinophil.
Identifier: GO:0043308
Synonyms: eosinophil granule exocytosis
Parent terms: is a leukocyte degranulation; part of eosinophil activation involved in immune response; part of eosinophil mediated immunity
Aspect: biological process
Evidence codes: IDA direct assay; IMP mutant phenotype; ISS sequence or structural similarity

Genes annotated directly (5):
- VAMP2 (vesicle associated membrane protein 2): involved in, IMP PMID:16677249
- CCL3 (C-C motif chemokine ligand 3): involved in, IDA PMID:10706735
- FCER1A (Fc epsilon receptor Ia): involved in, IDA PMID:8114916
- VAMP7 (vesicle associated membrane protein 7): involved in, IMP PMID:16677249; ISS PMID:14993220
- IGHE (immunoglobulin heavy constant epsilon): involved in, IDA PMID:8114916

Shown not to apply (1):
- VAMP8 (vesicle associated membrane protein 8): involved in, IMP PMID:16677249
